# Top 500 up genes for SARS-CoV-2 infection in Rhesus macaques at Group 2 dose in Bronchoalveolar Lavage at 10 DPI from GSE156701

Organism: Homo sapiens
Source: Enrichr library COVID-19 Related Gene Sets 2021
Set type: gene sets from coronavirus studies: infection signatures, host interactors and screen hits
Resource: https://maayanlab.cloud/covid19/

Genes (470):
SAPCD2, GNLY, TMEM176B, ID1, GAL, CDC42EP1, CEACAM5, MAOA, FOXK1, KRABD1, SERPINB9, SLC25A10, DUOXA1, SLC43A1, ADD3, ADORA2B, RETSAT, BMP7, CXCR3, PDE7A, DOK4, PREP, TMEM255A, SFTPB, APBA3,
IGFBP3, DSC2, PYHIN1, VSIG2, IP6K3, VSIG4, EHD3, SLC38A5, ZNF354C, MELK, TIMP3, S100A16, BUB1, CLCA2, NCAPG2, SHISA2, PLK4, CLDN1, YPEL1, MPZL2, NAPSA, CYP3A5, BRCA2, CHAF1B, KRT5,
PLD3, PDZRN3, GSTA5, SOCS6, APBA1, GPR87, PCYOX1L, NFE2L3, LRP11, LIMD2, HGF, CGA, COL25A1, TNS4, KRT6C, RPS6KA4, TCF19, TBC1D24, KRT6B, EVC, CCNO, PRSS36, CYP2B6, POLH, SLC35G1,
FAT2, GRAP, SACK1D, NEK2, TMT1A, SLC15A4, FANCC, SP2, IGFBPL1, RDH10, LPO, CP, MKI67, SLC24A3, SLA2, FRMD8, FOXN4, LPCAT1, TCN2, COL3A1, CENPT, AQP5, SPARC, ARRDC3, NAGA,
GZMM, ENTPD2, UHRF1, ADRA2A, CBLB, TMEM184C, SLC29A3, STK39, CYP2S1, TOP2A, PSAT1, CNN1, SLC27A4, GTSE1, ZER1, SLC39A14, LAMA3, OAS3, SMOX, PPT2, TMEM184B, PRRX2, SERINC2, MALL, ZNF586,
SIGLEC14, COCH, PRC1, SHCBP1, HAPLN3, RAI14, SRC, PGLYRP1, CDK1, TCF7, C1S, ZFP36L1, CDR2, DHFR, PARP10, CMKLR1, ITGA2, ULBP2, UPK3B, FAM171A1, MTCL2, ELAC2, NPFFR1, PML, KIFC1,
SLC46A2, SH2D6, STRA6, DLGAP5, TIGIT, CCNF, ACSL3, ZNF598, SPINK1, CYBRD1, PIGO, MZB1, SLC5A8, MGST1, RRM2, TOR3A, RTN4R, LUM, PIGR, OAF, LAD1, ITGB6, FUT2, KRT15, TMEM176A,
RPS15A, UPK1B, ST6GAL1, EPHA1, SLC4A11, CCDC87, MUC2, PAPSS2, SLC19A1, MAP10, NOTCH1, UST, DSC3, KIF15, CERS3, PLD1, COL20A1, MTPAP, SULF2, PLSCR3, JAK3, UCK2, FHL2, MDK, KRT14,
CDC20B, GZMA, GPRC5A, GZMK, FBLN1, PBK, LPCAT3, CKAP4, ITLN1, MN1, EPHB4, IDH2, SLC25A15, GALNT7, PLK1, IGFBP2, E2F7, C3, NPTX2, FANCI, MLPH, PTPRG, SLC2A6, PDE4D, HMSD,
KLK11, GINS1, LMX1A, PTPRR, IL12RB2, SPRY2, PADI3, KRT7, GJB2, IGFBP6, SYVN1, SLC22A31, KRT24, TMED3, PIK3R5, ZNF829, SLC39A8, HHIPL1, RBP1, RAB15, BHLHA15, CDH4, PAQR4, FADS2, PRSS8,
NOS2, ASPHD2, DHX34, EPHX3, SOAT1, CLCA1, NUF2, GPR161, RADIL, CXCL9, LIPE, PCMTD2, ERP27, PRICKLE4, GJB1, RNF39, KLK10, CD7, FAM114A1, COL7A1, CHST4, MYO3B, BAIAP3, NPNT, TTC39A,
MDM2, PDXP, MFSD12, PPFIBP2, SFN, SLC1A3, NOTCH3, TTYH2, GABRP, RGL1, FSCN1, OLFML2A, SLC27A1, ATRN, ARL4C, TPCN1, ZP3, PCSK7, NCAPD2, EVC2, MARCKSL1, SNCG, KRT4, NMU, KLRC1,
ACSS2, CREB3L1, STARD8, HSPA2, GPC1, PADI1, POLQ, SLCO1A2, CDH3, POC1A, CDT1, SGPL1, PMEL, MUC1, TRIP6, SLAMF6, TMEM37, CANT1, ARHGAP11A, FZD2, ABCC3, FKBP9, IFI6, GAN, IMPDH1,
SLC43A2, CHST10, SLC25A51, PDCD1, GZMB, THY1, FBXL18, RNF26, SLC16A1, ALDH18A1, COL1A1, MSMB, ERLN, GATA3, CACNA2D4, BPIFB1, HSD17B13, ANGPTL4, CHPF, LY6D, CDC20, COL1A2, DUOX2, CXCL14, FER1L5,
ORAI3, MFAP2, GSN, NKG7, SFTPA1, UBE2Q2, NRSN1, ACOT7, HTRA1, KRT6A, SERPINB11, ATP13A2, GEMIN4, KCNE4, PLBD2, GPRIN2, DHRS2, PCDH17, NIPAL3, TP53, TMEM62, SCAMP4, PTGES, ZNF672, CBX4,
KCNIP3, CD27, DLEU7, RBM44, SHISA8, TMPRSS4, MOXD1, LMBR1, KIF18A, SEMA5A, GRAMD1B, CBLC, GSR, LGALS7, GPR171, PRF1, DBN1, FLT3, MXRA8, SLC38A7, TNFRSF21, UBE2C, GMDS, DFFB, TSKU,
APOBEC3F, REEP4, TMPRSS11A, SEC24D, RACGAP1, LRRN4, NREP, TNFRSF11A, MUC12, IL2RB, HPSE, TLE1, HIRA, PKMYT1, PROM2, SLFN5, SEMA3F, ENPP2, XPNPEP3, TTYH3, OTX2, PADI2, CEACAM6, KRT13, NDST2,
MMP13, CCNB2, LYPD2, FLRT2, HECTD3, NNT, ZNF385A, CCKBR, TTK, MTA2, ASS1, MAST1, IFI44L, SLC5A1, SELL, ABO, BPIFB2, HES6, ICOS, TMPRSS2, SLC35F2, ISLR, RAB3D, OLFML2B, SDC3,
TM4SF1, KRT16, TINAGL1, SAMD4A, NRARP, DGKA, ZCCHC12, APBB1, GRAMD4, SCARA3, AVIL, TXNDC5, DSG3, SH3RF3, DPP4, ANLN, ABCC10, SLC16A12, KRT17, SDC1

Study: GSE156701
